# MutS homologs (MSH)

Organism: Homo sapiens
Source: HGNC gene groups

Mismatch repair contributes to the overall fidelity of DNA replication and is essential for combating the adverse effects of damage to the genome. It involves the correction of mismatched base pairs that have been missed by the proofreading element ( Klenow fragment ) of the DNA polymerase complex. The post-replicative Mismatch Repair System (MMRS) of Escherichia coli involves MutS (Mutator S), MutL and MutH proteins, and acts to correct point mutations or small insertion/deletion loops produced during DNA replication. MutS and MutL are involved in preventing recombination between partially homologous DNA sequences. The assembly of MMRS is initiated by MutS, which recognizes and binds to mispaired nucleotides and allows further action of MutL and MutH to eliminate a portion of newly synthesized DNA strand containing the mispaired base. MutS can also collaborate with methyltransferases in the repair of O(6)-methylguanine damage, which would otherwise pair with thymine during replication to create an O(6)mG:T mismatch. MutS exists as a dimer, where the two monomers have different conformations and form a heterodimer at the structural level. Only one monomer recognises the mismatch specifically and has ADP bound. Non-specific major groove DNA-binding domains from both monomers embrace the DNA in a clamp-like structure. Mismatch binding induces ATP uptake and a conformational change in the MutS protein, resulting in a clamp that translocates on DNA.  MutS is a modular protein with a complex structure, and is composed of:  N-terminal mismatch-recognition domain, which is similar in structure to tRNA endonuclease.  Connector domain, which is similar in structure to Holliday junction resolvase ruvC.  Core domain, which is composed of two separate subdomains that join together to form a helical bundle; from within the core domain, two helices act as levers that extend towards (but do not touch) the DNA.  Clamp domain, which is inserted between the two subdomains of the core domain at the top of the lever helices; the clamp domain has a beta-sheet structure.  ATPase domain (connected to the core domain), which has a classical Walker A motif.  HTH (helix-turn-helix) domain, which is involved in dimer contacts.   Homologues of MutS have been found in many species including eukaryotes (MSH 1, 2, 3, 4, 5, and 6 proteins), archaea and bacteria, and together these proteins have been grouped into the MutS family. Although many of these proteins have similar activities to the E. coli MutS, there is significant diversity of function among the MutS family members. This diversity is even seen within species, where many species encode multiple MutS homologues with distinct functions. Inter-species homologues may have arisen through frequent ancient horizontal gene transfer of MutS (and MutL) from bacteria to archaea and eukaryotes via endosymbiotic ancestors of mitochondria and chloroplasts.   . References: PMID:10606644.

Members (5):
MSH3 MSH6 MSH5 MSH2 MSH4

Identifier: HGNC group 1026
